Organism: Homo sapiens
Source: Enrichr library ARCHS4 IDG Coexp
Set type: genes whose expression correlates most with the named gene across public RNA-seq samples
Resource: http://amp.pharm.mssm.edu/archs4

Genes (299):
ABCA2, ABCA7, ABHD17A, ABR, ABTB1, ACAP1, ADAM8, ADCY7, ADGRE5, AGAP2, AKNA, ANAPC2, ANKRD13D, ANXA11, AP5B1, APBB1IP, ARAP1, ARHGAP27, ARHGAP30, ARHGAP4, ARHGAP45, ARHGAP9, ARHGEF1, ARHGEF2, ARRB2,
ARRDC2, ASPNAT, ATP1A3, ATP2A3, ATXN7L3, C11orf21, C19orf38, C5AR1, CABP1, CALM3, CAMK2A, CAMKK2, CAMTA2, CARMIL2, CBX7, CCDC88B, CCM2, CCR1, CD300LB, CD4, CD53, CEND1, CFP, CHST11, CLCN7,
CLSTN3, CORO1A, CORO7, COTL1, CPLX1, CPLX2, CSK, CTDSP1, CTSS, CYBA, CYBC1, CYTH1, CYTH4, DEF6, DENND1C, DENND4B, DLG4, DNAJC5, DNM1, DNM2, DOCK2, DOCK8, DOK3, DPEP2, DPP7,
EFHD2, EHBP1L1, EMILIN2, EML3, EVL, FAIM2, FAM163B, FAM53B, FAM78A, FBRS, FBXO41, FERMT3, FES, FGD3, FGR, FLI1, FMNL1, GAK, GAS7, GFI1, GIT1, GMIP, GNAI2, GPSM3, GRB2,
GRIN1, GRK2, GRK6, GRN, HCK, HCLS1, HCN2, HDAC10, HK3, HLA-A, HLA-B, HLA-E, ICAM3, IFI30, IKZF1, IL10RA, IL16, IL17RA, INPP5D, IQSEC1, IQSEC3, IRF5, ITGAL, ITGAM, ITGAX,
ITGB2, ITPK1, ITPKB, KCNH3, KCNJ4, KCNJ9, KIAA0513, KIAA0930, KIF5A, KIFC2, KLF13, LAPTM5, LCP1, LCP2, LENG8, LGALS9, LGI3, LIMD2, LMTK1, LRCH4, LRRC25, LSP1, LYNX1, MADD, MAN2A2,
MAN2B1, MAPK8IP3, MEF2D, MGAT1, MICAL1, MINK1, MLLT6, MOB3A, MSN, MYO1F, MYO1G, MYO9B, NBEAL2, NCDN, NCF2, NCF4, NCKAP1L, NFAM1, NLRC5, NLRP1, NRGN, NRROS, NUP210, OGFR, OSCAR,
P2RY8, PACSIN1, PARVG, PBXIP1, PHYHIP, PI4KA, PIK3CD, PIK3R5, PILRA, PIP5K1C, PITPNM1, PKN1, PLCB2, PLEKHM2, PLEKHO2, PNPLA6, PPM1M, PPP1R12C, PPP1R16B, PPP1R18, PPP1R9B, PPP3R1, PPP6R1, PREX1, PRKAR1B,
PRKCB, PRKCD, PSAP, PSD, PSD4, PSTPIP1, PTK2B, PTPN6, RAC2, RALGDS, RAPGEF1, RASA3, RASAL3, RASGRP2, RASSF2, RASSF5, RELT, REXO1, RGS14, RGS19, RHOG, RIN3, RNF166, RNPEPL1, RPS6KA1,
RUNX3, SASH3, SBF1, SEMA4A, SEMA4D, SEPTIN5, SF1, SH3BP1, SHKBP1, SIGLEC9, SIPA1, SIRPA, SLC12A5, SLC17A7, SLC6A17, SLC6A7, SMAP2, SNCB, SNPH, SNRNP70, SPI1, SPN, SPOCK2, SPTBN4, STAT6,
STK10, STK40, STXBP2, SUN2, SYK, SYN1, SYN2, SYNGR1, TBC1D10C, TCIRG1, TGFB1, THEMIS2, TLE5, TMC6, TMC8, TMEM259, TNFRSF14, TNFRSF1B, TNFSF12, TNFSF13, TNK2, TPP1, TPPP, TRABD, TRPM2,
TSC22D4, TSPOAP1, TTC7A, TYK2, TYROBP, UBA7, UNC13D, USF2, USP20, VAMP1, VAMP2, VASP, VAV1, VSIR, WAS, WBP2, WDR81, WDTC1, WIPF1, YPEL3, ZAP70, ZNF276, ZNF385A, ZYX

Gene list: KCNAB2 IDG ionchannel ARCHS4 coexpression
